# cellular response to starvation

Organism: Escherichia coli K-12
Source: Gene Ontology annotations
Aspect: biological process
Evidence codes: IDA direct assay; IEA electronic annotation; IEP expression pattern; IMP mutant phenotype; TAS traceable author statement

Any process that results in a change in state or activity of a cell (in terms of movement, secretion, enzyme production, gene expression, etc.) as a result of deprivation of nourishment.

Genes annotated directly (11):
- argT (lysine/arginine/ornithine ABC transporter periplasmic binding protein): acts upstream of or within, IEP PMID:11683869
- btsT (pyruvate:H(+) symporter): acts upstream of or within, TAS PMID:29061664 | involved in, IEA
- cstA (pyruvate transporter CstA): acts upstream of or within, IEP PMID:1848300 | involved in, IEA
- hyaA (hydrogenase 1 small subunit): involved in, IDA PMID:9079897
- hyaB (hydrogenase 1 large subunit): involved in, IDA PMID:9079897
- hyaC (hydrogenase 1 cytochrome b subunit): involved in, IDA PMID:9079897
- iraM (anti-adaptor protein IraM): involved in, IEA
- iraP (anti-adaptor protein IraP): involved in, IEA
- mazG (nucleoside triphosphate pyrophosphohydrolase): acts upstream of or within, IMP PMID:16390452
- phoU (negative regulator of the pho regulon): involved in, IMP PMID:17420206
- uspC (universal stress protein C): acts upstream of or within, IEP PMID:11849540

Complexes and other annotated entities (1):
- Hydrogenase-1 complex: involved in, IDA PMID:9079897

Further genes annotated to more specific terms (31):
- dcyD (D-cysteine desulfhydrase)
- gabP (4-aminobutanoate:H(+) symporter)
- rsd (regulator of sigma D)
- appA (periplasmic phosphoanhydride phosphatase/multiple inositol-polyphosphate phosphatase)
- leuB (3-isopropylmalate dehydrogenase)
- ftsY (signal recognition particle receptor)
- ssuC (aliphatic sulfonate ABC transporter membrane subunit)
- tauA (taurine ABC transporter periplasmic binding protein)
- ykgM (50S ribosomal subunit protein L31B)
- rplK (50S ribosomal subunit protein L11)
- ssuB (aliphatic sulfonate ABC transporter ATP binding subunit)
- ssuA (aliphatic sulfonate ABC transporter periplasmic binding protein)
- rhsD (protein RhsD)
- psiE (putative phosphate starvation-inducible protein PsiE)
- ssuD (FMNH2-dependent alkanesulfonate monooxygenase)
- waaH (UDP-glucuronate:LPS(HepIII) glycosyltransferase)
- tas (putative NADP(H)-dependent aldo-keto reductase Tas)
- zinT (metal-binding protein ZinT)
- ssuE (NADPH-dependent FMN reductase)
- phoR (sensor histidine kinase PhoR)
- phoQ (sensor histidine kinase PhoQ)
- relE (mRNA interferase toxin RelE)
- ahpC (alkyl hydroperoxide reductase, AhpC component)
- nfuA (iron-sulfur cluster carrier protein NfuA)
- ytfK (stringent response modulator YtfK)
- yeaG (protein kinase YeaG)
- mgtS (small protein MgtS)
- nfeF (NADPH-dependent Fe(3(+))-chelate reductase)
- tauB (taurine ABC transporter ATP binding subunit)
- tauC (taurine ABC transporter membrane subunit)
- appY (DNA-binding transcriptional activator AppY)

Identifier: GO:0009267
Parent terms: is a cellular response to nutrient levels; is a cellular response to stress; is a response to starvation
Child terms with annotated genes: cellular response to nitrogen starvation (3); cellular response to sulfate starvation (3); cellular response to iron ion starvation (2); cellular response to magnesium starvation (3); cellular response to sulfur starvation (9); stringent response (4); cellular response to phosphate starvation (8); cellular response to amino acid starvation (3); cellular response to zinc ion starvation (2)
